# hydrogen peroxide levels reduced

Organism: Caenorhabditis elegans
Source: WormBase phenotype annotations

Animals exhibit reductions in steady-state levels of hydrogen peroxide (H2O2) compared to control.

Genes whose perturbation gives this phenotype (1):
- daf-22 (Non-specific lipid-transfer protein-like 2): (RNAi) WBPaper00041478

Identifier: WBPhenotype:0002351
Parent terms: is a hydrogen peroxide homeostasis variant; is a reduced levels of reactive oxygen species
